Organism: Rattus norvegicus
Source: Rat Genome Database, Mammalian Phenotype annotations

Genes whose perturbation gives this phenotype (1):
- Grm2 (glutamate metabotropic receptor 2): PMID:28700935

Phenotype: abnormal response to electrical stimuli
ny deviation from the expected reflex action normally induced by an electrical stimulus
Identifier: MP:0013919
Parent terms: is a abnormal spinal reflex
